microRNA: hsa-miR-106b-5p (part 2 of 3)
Species: Homo sapiens
Database: DIANA-TarBase v9

Targets supported by HITS-CLIP, continued:
CDC6, PHF21A, EPS15, ARHGEF10, ENSG00000289653, PRTN3, ACAA2, PAK1, CCT8, PPT2, RFTN1, DDX20, CBLN4, KBTBD7, SYN1, C2orf15, PARM1, KCTD15, PDK2, NKX3-2, AACS, AP1G2, VPS26B, COMMD7, MCF2L2,
ZNF596, ADGRE2, SF3B3, IFT172, MAL, STX1B, SLC25A27, MGST3, FBXL13, FEZ1, MRPL16, GDF10, PNMA1, AMZ2, TMEM43, ENSG00000259529, CAMKK1, C2CD3, TNFRSF1B, KCNA4, TVP23C-CDRT4, APBA1, LHX1, UBASH3B, GRIN2A,
DGKB, APOE, ADAMTSL3, SPG21, ZNF880, LRRC39, PDE7B, HMGB2, KATNIP, ERBB4, TUB, MSANTD7, RAB6D, HBEGF, UBA7, MTHFD2, GRID1, FOXP2, ANOS1, GNPAT, DPY19L2, SLITRK2, SYNPO2, LGI1, NOL4,
SLC9A9, VPS37A, ARHGEF28, ACTR3B, KY, AP3M1, STK31, CYFIP2, STOM, SERPINB6, QPCTL, PAFAH1B3, DNM1, PUF60, DYRK1B, HHIP, PHKG1, C9orf85, PCDH11X, FBXO8, ZDHHC8, MAST1, IFNAR2-IL10RB, UBE3D, PRR5-ARHGAP8,
MYOM2, FN3K, ITGB2, ARSB, CPLANE1, SGIP1, PPP1R2B, RGPD3, INSIG2, TIMM23B-AGAP6, HBB, IMPDH1, RBIS, AGPS, RYR2, ENSG00000288000, CAMK2N1, CACNA2D1, MPV17L, ENSG00000287856, PTCD2, DTX3L, PEDS1-UBE2V1, C14orf132, PDE8B,
WBP4, NTSR2, PALMD, MGP, MAPKBP1, DCLK1, RCBTB1, BGN, MYH6, MICU2, ZNF383, OSER1, P2RY14, BMPER, EHD1, TRMT10A, MYH10, PLAT, SNX10, IFIH1, PRELP, ENSG00000258064, GARRE1, IRS2, KLHL21,
TPM3, GABRA2, ENSG00000285505, NAAA, C3, PLCB1, ICA1L, DTX4, BRD3OS, TMEM132C, CAMK2G, CDKL5, KIAA0319, FAM185A, SEMA3C, NAP1L2, SF3B2, ENG, NDNF, HEATR5A, SUN1, ADGRD1, PEG3, RNF144B, ADGRF1,
KLHL25, GAD2, PDE6B, SH3BP5L, ELMO1, HSPA1A, ATRN, SLC43A2, GEN1, GASK1B, ERCC5, MARCHF3, CCDC148, MICU1, MYEF2, RNF152, WDR59, ADGRB3, WDR19, DDX50, EIF5AL1, LPCAT3, PDF, MTREX, ARHGAP20,
NARF, SF3B4, CTNS, LAMTOR2, LAMC2, PHKA1, PLEKHJ1, TBP, FJX1, P2RY13, MRPL47, CCDC91, EXT2, GPN3, DNAI4, ZNF286A, JAKMIP2, COMMD3-BMI1, GPRASP3, AGGF1, DHRS13, LAP3, DMWD, CWF19L2, PLPBP,
EIF2A, ENSG00000125695, ITGA8, ENSG00000288591, MEIS1, SACM1L, PLXDC1, FASTKD2, NCBP2L, AMOTL1, TBC1D32, DUSP19, EDIL3, KLHL29, UBQLN4, KDM1B, SPACA9, TNNT2, ITIH3, VWF, SWAP70, ZMAT1, CITED4, PHYHIP, SHISAL1,
GPN2, MAGEE1, GPR85, HEATR6, ABCD4, ZPR1, VPS35L, TFB2M, GABRE, UBXN4, HELLS, ENSG00000267303, KCTD16, HPCAL1, SLC12A6, RELCH, HPCAL4, TMEM132B, RWDD4, BORCS7-ASMT, ARV1, RAD50, LPCAT2, NXPH1, ASXL1,
CADPS, NUP85, PPFIA2, SLC16A2, GABBR2, CMTM4, UTP14C, EML2, CECR2, SPTB, NUDT10, AKTIP, HABP4, WDR46, CD200, NKRF, TADA1, BAALC, FLVCR1, SLC13A3, TNFRSF1A, ACAN, C1QTNF12, RGS4, IGLON5,
TRIQK, GIT1, CCDC177, MSH2, SEC63, TMT1A, ENSG00000272741, OPHN1, CCDC191, RASGEF1B, THY1, PCDHB16, KMT5A, RALA, MED26, AASS, GABRA4, BRSK2, UBE2D1, SRPX, LNX2, KLF7, RASA3, ZNF34, PAK5,
CCDC170, LYRM7, MSANTD3-TMEFF1, HS6ST3, CLHC1, HSPA1L, LILRB5, FOXG1, LANCL1, ACBD5, TDRD7, SHPRH, RANBP9, MAPK8IP3, TFAP2C, CYP26A1, FAM171A2, ENSG00000197991, TMEM176A, ENSG00000285982, ENSG00000260371, METTL18, FAM24B-CUZD1, RHBDL3, HERC3,
UBE2F-SCLY, DENND6B, MIS18BP1, AIFM1, HID1, LRRC40, FEN1, XAB2, EMB, ADAT1, H4C1, SNX13, PCDHA8, C2orf80, PRR36, AK6, RNF115, CADM2, PRDM8, PNMA8C, PMP2, C6orf132, DLX5, NDUFAF2, INPP5J,
PPFIA4, MAGI1, KCNQ5, PPAN, ZNF626, RTL6, SENP8, TM2D3, VAMP8, DYNC1LI1, PCDHGB7, LOC127903862, ADGRG6, SF3B6, CLPB, MRPL45, KLHDC4, FUT4, NOL8, TPP1, ATP12A, GON7, VSIR, DESI1, SPATA20,
NOS1, IST1, BMERB1, ADD3, PCDHA2, MAPK4, RPL17, EPB41L4A, DYNC2I1, KNTC1, TBCE, IGSF11, ZBTB9, PCDHA7, ELL, FADD, ST8SIA6, ASAH1, DOCK9, GABRG1, PDZD2, APOL1, PTPRK, TRIM2, BCAN,
PDCD6-AHRR, PCF11, NUAK1, PCP4L1, SLC35E1, RHBDD1, PLAAT2, SNAP91, GHR, GATA3, PCDHA6, COQ9, DCTN3, IFNGR1, SRPRA, KCNAB2, TBC1D19, ACO2, NAV2, SDC4, EDNRB, CCSER1, LRRC14B, PRPF18, SMARCA4,
NOS1AP, WNT5A, GBE1, SMAP1, GPR12, TOP2B, CBLB, EIF2AK4, SPON1, ZNHIT6, WDSUB1, ACOT2, RIMS2, CTNNAL1, ENSG00000285897, ENSG00000290230, KCNE3, PNRC1, FOXO4, TFDP1, SNAPC3, POGLUT2, ARHGAP44, ARHGEF37, PDGFRA,
GDAP1, PROS1, STAT4, RNF13, OPCML, INSYN2A, RSPH3, ELAPOR2, PGM5, BEND5, ENOPH1, ENSG00000272410, ALB, FAM161B, CGN, ENSG00000283782, SULF1, P2RX4, HADHA, CDC42BPB, MAGEF1, NALCN, PIK3IP1, IPCEF1, GPC4,
EXOC6B, ANKRD13A, PLCL1, LTN1, ZNF428, ZPLD1, UTP18, HS3ST2, ZMYM4, NIPSNAP3B, SOX5, FUT8, MACROD1, GLMN, NPTN, GAS2L3, RND1, JMJD4, CNNM1, ACADSB, EEF1AKMT4-ECE2, GATB, KCNN2, SYT7, STX2,
TRNT1, NEK10, ARMCX5, SGPP1, UBE2N, CORO6, CISD1, LHX9, JMJD7, ZCCHC8, SKP2, DHX29, PAIP2B, ZFP41, CIAO2A, MSANTD3, GTF2H5, APPL2, RTN1, ENSG00000264058, CNN1, CEP57L1, LRRTM3, LZTFL1, VARS2,
TIPE1, RBMS3, FRMD3, PRRC2B, SYT14, CCNDBP1, USP20, RPS6KA2, STARD8, CD9, ENSG00000265690, POU6F2, CARS1, INF2, USP32, AGAP3, STK24, ZNF431, CKAP5, CLSTN2, CSTPP1, HSPA14, GALR1, MSRA, GALNT11,
ENSG00000285542, TBL2, ASIC1, DCC, TM7SF2, PPP3CC, NGEF, GORASP2, FGFR1, HS3ST4, CFAP418, STON2, FADS3, MARVELD1, MAP3K12, KAT14, ADARB2, CITED2, PPFIBP2, TNR, TXLNG, PABPC1, FAIM2, TRPC5, HEPH,
KLHDC1, IL17RA, PTPRN2, VAV3, NR2E1, PTCHD1, CEP290, SNX19, ABHD3, EOMES, EIF4E, ANKDD1A, MOGS, LMO7, MINDY3, TRA2A, AFDN, ADCYAP1, PTTG2, HEXIM1, KCNK6, LY6H, ST6GALNAC6-1, GABPB2, SLIRP,
RRP15, ARHGAP39, SLC25A32, TOMM40L, VCF2, OSBPL6, C11orf96, LRIG2, HTRA1, DET1, RGL2, ITGA9, SAXO6, KMT5C, S1PR3, DOCK11, PCDHB12, NBPF19, HIC1, FAM241B, DDX1, SCG5, TSPAN1, GPBP1L1, RAB23,
STAB1, ZNF669, CNTN2, NEB, LHX6, SLC10A6, ENSG00000272305, PRRC2C, CADPS2, C2orf76, PHF20L1, PRSS48, MAP9, ANKRD1, NDUFS1, IL1R1, NOL6, PIGA, CDH19, VRK1, DGKI, ZNF10, DCTN1, TCEA1, ITM2A,
ALG9, NOTCH3, KLHL1, UPF3B, LAS1L, PLK2, TBC1D1, SLC25A4, ENSG00000267022, PDE2A, ERMARD, PWWP3B, GNAQ, SLC49A4, BDNF, MPHOSPH9, JAK2, TSNAX-DISC1, LRPAP1, DYSF, SMYD4, FBLN2, WDPCP, GABRB2, COL5A3,
ZNF641, THAP7, STAMBPL1, ADCYAP1R1, ENY2, NEUROD6, TANGO6, TSPAN14, ENSG00000285839, THAP12, PGS1, DUSP9, TMEM106A, PHLPP1, UCK1, OSR2, SLC24A3, STK25, ACTRT3, CDH26, SPRYD4, CRLF3, CNTNAP1, SLC1A4, NAT10,
RTKN2, GLRA3, ST8SIA5, TRIM66, NCBP1, LRP2, GABRB1, ZNF831, SYNJ1, NAB1, PSMC5, IL1RAPL1, STS, H3-4, ANKAR, NFYB, RAD51C, PCCA, SRCIN1, MCUB, ENSG00000285943, SLC25A13, ASPA, ENSG00000262660, CYTH2,
TAF4B, COX15, ADAMTSL5, ENSG00000256646, PCDHA5, CREBBP, PSMA1, KCNA6, TRMO, TMCC2, NCOA1, ST6GAL1, DSG1, AIG1, PPP4C, DNAL1, SUMO2, MED31, RBM6, GPAT3, SIRT3, AARSD1, RANGRF, TAS2R3, SF3A3,
TRIM16, VPS41, PTPRZ1, ATP11C, ATP2B2, SEPTIN7, PELI2, INA, CCNJ, PFKM, PRDM12, ENSG00000257411, KLC2, ZNF346, PTCD3, DAGLA, SNN, MATN2, PRKRA, MPZL3, ZNF573, CAMK2A, SVOP, ENSG00000288698, COL12A1,
SLC30A5, TRHDE, PLPP6, PCDHA11, IMPA1, EPHB2, ACOT11, XXYLT1, RBM22, RAB6B, TENT5D, GPLD1, ENSG00000273217, TRIM23, NDRG4, PRPF40A, ARHGAP32, ZNF594, STX17, UPRT, ZNF493, PCDH17, FERRY3, ENSG00000288637, ISL1,
RAPGEF4, ULK2, KIZ, SLC30A4, UBLCP1, TSHZ1, TMEM265, KIAA0753, ENSG00000290183, HPS6, NKD1, RTN4IP1, SEZ6, NDUFA5, ORC4, C4BPB, ZNF503, ASTN1, PPM1K, SERAC1, SLC6A4, MAZ, BLTP1, ERV3-1, ZNF708,
PYGO2, RAB6A, ENSG00000258461, PMS1, CDAN1, PPME1, ZC3H18, TLN2, TUG1, GPAA1, HNRNPH2, FASTKD1, LARS2, PWP1, TMEM256-PLSCR3, FMO4, GPR146, CA10, PHLDA3, ZBTB2, DENND1B, STXBP6, LYSMD1, BLOC1S4, CCL1,
ZNF823, MYRIP, PARP4, ZFYVE27, NLK, ENSG00000285779, KLHL41, NFASC, NADK2, ZNF724, NEDD4, GDPD1, LRP4, ENSG00000251569, KIFAP3, REPS1, CEP126, RCAN2, PSPC1, KDM1A, TMEM178B, ZSWIM1, CACNG5, B3GNT6, RINT1,
ADAMTSL2, PDCD6IP, HEY1, ENSG00000259900, AIMP2, BMP7, SLIT2, PDE1A, RELN, TDRKH, TXNRD1, USP13, PEX10, RGPD6, NCAPH, CENPE, VAMP2, SPICE1, MYL2, ATP1A2, APLP2, RNPC3, SLAIN1, ARHGEF17, MAN1B1,
TMEM135, UBAP2, CCNH, HERC2, ZBTB49, MAP7D3, SETBP1, NOMO1, CCNQ, PCDH8, CENPF, IGFBP3, JAG2, EML5, ZCCHC10, FOXF1, TMEM254, ECI2, ARHGAP26, YTHDC2, RPL35A

Targets supported by HITS-CLIP, Luciferase Reporter Assay, Microarrays, PAR-CLIP (1):
CDKN1A

Targets supported by HITS-CLIP, Luciferase Reporter Assay, Microarrays, PAR-CLIP, qCLASH (1):
WEE1

Targets supported by HITS-CLIP, Luciferase Reporter Assay, PAR-CLIP (9):
- CCND2 (cyclin D2)
- RBL1 (RB transcriptional corepressor like 1)
- KAT2B (lysine acetyltransferase 2B)
- SMAD7 (SMAD family member 7)
- E2F3 (E2F transcription factor 3)
- APP (amyloid beta precursor protein)
- PTEN (phosphatase and tensin homolog)
- MAPK9 (mitogen-activated protein kinase 9)
- CASP8 (caspase 8)

Targets supported by HITS-CLIP, Luciferase Reporter Assay, PAR-CLIP, qCLASH (1):
VEGFA

Targets supported by HITS-CLIP, Microarrays (18):
SMAD9, B3GAT1, RUNX1T1, HMGB3, OPRK1, SLITRK3, NEFH, CENPI, GPSM2, EXO1, MARCHF8, GPM6A, TMEM245, CASP7, OCRL, SYT4, AFP, ARL13B

Targets supported by HITS-CLIP, Microarrays, PAR-CLIP (82):
GBF1, TOP2A, SHCBP1, TMPO, NSD2, DPP9, SYBU, RRM2, MCM7, LASP1, BTN3A2, PACS1, CDKN2C, EHD3, LIN7B, MCM3, LIMK1, ENO2, BTG3, CAPRIN2, GINS1, VANGL1, MXI1, NUP58, GNPDA2,
ATAD2, NAGK, CLOCK, NUBP1, GUCY1A1, PON2, SPAG1, TXLNA, FAM117A, CENPQ, LIMA1, CDC37L1, UXS1, EIF5A2, CTSA, GOLGA1, PRRG4, PKD2, BTN3A3, PBK, TBC1D9, RETREG2, KATNAL1, FYCO1, NCAPG2,
JAK1, DNAJB6, TMCC1, MCM10, THAP6, PLS1, RMDN3, MAPRE3, RORA, TMEM109, ITPKB, USP46, OSTM1, RACGAP1, PRRG1, C2CD2, EFCAB14, MICA, CRYBG1, TNFAIP1, ERC1, IRF9, INPP5F, ARHGAP12, TPX2,
CROT, ELK3, SLC4A4, OXR1, MAT2B, AGO1, M6PR

Targets supported by HITS-CLIP, Microarrays, PAR-CLIP, qCLASH (4):
CEP97, GNS, UNKL, NETO2

Targets supported by HITS-CLIP, PAR-CLIP (3772):
BEX3, CDC37, THRAP3, DNM3, PANX1, ANKRD9, UCHL1, OCIAD1, SIK3, SKP1, DVL2, CNOT11, PELO, TBK1, KIF2A, SYAP1, GMPS, FBXO5, FASN, PRDX3, IGFBP4, AKAP5, FEM1C, HARS1, ERC2,
ACER2, SRSF8, FAM193B, MOB3A, PRPF38A, TMEM9B, TMTC2, BMAL2, XBP1, SP1, CRIM1, MICB, ZBTB10, NR1D1, ZNF574, TOR1B, FBXL20, ANKRD16, TTC39B, DDR1, ENPP4, TOMM6, MTF2, TPGS2, SLC25A28,
KCTD12, ERMP1, MRPL50, CLCN3, PTPN14, RNF19A, AK3, FNBP1, UBE2R2, CPS1, ACSL1, ATMIN, SLC8A3, PRKAA1, NSUN3, SREBF1, TBC1D30, SPATA2, SYT1, ZBTB5, SCOC, UBE4A, RPP14, KLHDC3, ECPAS,
STIM1, DOCK4, MSI2, UFSP2, BMPR2, PIGP, SETX, FAU, ZNF26, RBAK, NCOA3, TBC1D12, RC3H1, SLC26A6, FOXM1, UBALD2, GINS4, ZNF385A, DPY19L3, KAT6A, RNASEL, DBT, RAB29, CNOT4, USP28,
UBAP1, CASP3, PIP4K2C, FAM219B, SRRM1, MLLT1, C5orf24, TAX1BP1, DIS3L, EMP3, ZNF462, MTA3, ZCCHC24, CYLD, HEXB, NBR1, MTNAP1, GPATCH11, ELMOD2, ASB6, NUP188, MGAT4A, FNBP1L, TAF6L, PTPRA,
USP53, NR4A2, HAUS8, NDFIP1, MAP3K14, FBN1, QSOX2, TAF5L, STXBP1, ZNF75A, DNAJB1, GAREM1, UBE2E2, PEX3, USP14, PBDC1, GSPT1, PSAT1, POLR2K, FAT4, TK1, MAPK8IP1, LGALS1, TIMM10, NRXN3,
DAG1, GOLPH3, DDX3X, ARHGAP23, DNAJA2, TMEM184B, TRAF3, PRDM15, RIOX2, ATP6AP2, GRB10, TTC17, ADCY1, SCMH1, H2AZ2, FHIP1A, RNF103, LZTS3, CD109, NEK9, EFR3B, PPP3R1, FBXO10, LPCAT1, GMFB,
SCAF8, EXOSC5, MACF1, ZFP36L1, PDIA4, CAMLG, CNTNAP2, TMEM63B, U2SURP, CBLN2, STK35, ZCCHC2, FOXN3, DDX24, SPECC1L, DCP1A, RALY, MRPS22, PPP1R12A, STRN, ACSL3, EMD, PRKACB, SLC25A38, UBAC2,
GYS1, ERAP1, PDPR, PER1, GMDS, IGF2BP1, ANAPC16, ADO, LIFR, NPNT, FHIP2B, RPS6, CLIP4, USPL1, PREX1, DISP2, R3HDM1, GNL3L, ERCC6L, AKT3, ABR, SFXN2, ENC1, SMURF1, UBFD1,
LRRC58, ZSCAN26, VMA12, ZRANB2, RNF216, C5orf34, CHEK1, LGALSL, TCP11L2, BTBD9, ZNF362, PSMD14, TM9SF3, ITPRID2, CLPX, SHANK3, ARPC5, CREG1, KIF24, SLC2A4RG, FSTL1, KPNA5, GPD2, PDCD5, TTC9,
CDC40, ELF4, SLF2, ZNF384, CDC14A, TRAM1, TAGAP, TENT2, MAP4K2, YIPF4, STX6, ZYG11A, NRP1, PHACTR4, DDHD1, WASHC5, MAVS, LSM11, EXOC2, PALLD, MIER1, GOLGB1, AP1G1, YES1, NIPSNAP3A,
WDHD1, EZR, CSRNP3, ZNF706, GNA11, RAB9A, SMIM13, CAPN7, ZC3H12C, ATF7IP, GJA1, EPDR1, COXFA4, UBN1, POLK, CLMN, RTCA, DYNLL2, ZC3HAV1L, SLC6A8, SRSF10, URI1, UBE2V2, NFRKB, PTPN12,
ANKRD12, LRP12, TCAIM, TTC21B, TRIM32, WBP1, MAN1A1, PLXNC1, PDIA6, SLC26A2, CDK6, LIN52, PPP1R10, NAP1L5, TNIP2, HK1, PTPN9, ABI2, TOPORS, TCF7L2, ABCE1, CPOX, H2BC14, SHANK2, TRAK1,
ADORA2B, RBBP9, DOLK, C15orf40, NT5DC2, REL, COG8, ABHD17B, ACVR2B, ARID2, MESP1, SS18, NUP133, POFUT1, ANP32B, ENSG00000285382, RNGTT, FMNL2, SMG1, SETD1B, DELE1, PRPF39, CTH, HP1BP3, CUL3,
BRPF1, SPTLC1, MADD, MICAL3, SMARCC2, TSPYL4, FKTN, RNF214, MANBAL, POLE, CARF, MID1, HMG20A, TAX1BP3, BCL9, LBR, ACP3, NISCH, ZDHHC20, SFSWAP, DNAJC28, ZNF891, KDM4B, ATXN7L3B, B4GALNT1,
LXN, RAD23B, ABCC5, CDCP1, SUSD6, SMURF2, TUBGCP6, ADIPOR2, CELSR2, DIS3, SHISA5, ZNF697, MLLT6, MSMO1, BCL11A, KLF12, MTMR9, BMS1, CDK12, GTF2E1, SMAD3, XPNPEP3, MAN1C1, WWP2, KANSL1L,
SMCHD1, SPRING1, SRC, AKAP1, TCP1, AAGAB, DDX39A, MRPL10, ZNF138, SCML1, AIMP1, MKKS, TCF3, TMEM214, CAAP1, NCDN, DGCR2, CUEDC1, GBP2, ADIPOR1, LGALS8, IVNS1ABP, BRD2, SLC66A3, BAG1,
PRKD3, TANC1, CCNL1, ARHGEF18, PIAS2, TDG, SDC1, ACADVL, SELENOF, ARL6IP1, VAMP7, KYNU, CLINT1, PANK4, SYNRG, MARS2, CHPT1, RIMS3, RASL11B, DUSP14, MYO19, RIF1, MEF2C, SNRPD1, BRD7,
SIK1, EOGT, AGO3, SNAP47, PKM, ZZZ3, AGTRAP, SLC33A1, ARL6IP4, FITM2, BMPR1B, C4orf46, SLC38A10, CPNE3, COG3, SREK1IP1, SESN3, DNM2, CNOT6L, MAPT, BAZ1B, GINM1, REV1, ORC6, FBXO28,
ARHGEF11, KDM2A, DSG2, NEDD1, RLIM, TBL1X, NT5DC1, IPO7, KDELR1, BCL2L13, AGPAT3, SMIM14, AFF1, RPS23, ZNF652, PCDHGA10, TXNDC5, ATP5PB, BTF3L4, PKP4, PPARA, ZCCHC14, GABARAPL2, DTL, CCDC137,
CCNG1, MLEC, TUBGCP4, SNRNP48, POP4, PPP1R3B, IDI1, CEP350, GSKIP, PLS3, HMGXB4, DENND4C, SF3B1, PCGF3, TRAPPC8, AP5B1, ZBTB7A, CHRM2, TRIM33, MED13L, RAP2C, SLC29A2, TMED8, LRRC59, PABIR2,
ZNF704, TMEM179B, STARD4, CHML, ATXN7L1, DST, DHX34, ERLIN2, RTN4RL2, OGFOD1, CCDC71L, MAP1B, PPP4R3B, TRIM44, PCCB, FOXP1, CYB561, ARSJ, PRIMPOL, AGO4, RNF130, PPAN-P2RY11, RSBN1L, SAMHD1, SNRNP200,
PGM1, RICTOR, TNIK, LARS1, SUGP2, RRM1, ATP2B4, PPP6R2, BUD13, ZNF121, TNPO2, SEPTIN9, LCMT1, CDC42BPA, MAPKAP1, LSM8, RFWD3, LRRC1, TRAM2, RREB1, CINP, NDFIP2, YWHAG, PARP14, TENT5C,
URB2, SH2B3, SALL4, PIAS3, ACTN4, GRPEL2, TBC1D7, C1orf198, KCMF1, TARDBP, FBXO3, PHF3, ZHX1, MAP2K6, ARRDC3, MASTL, BFAR, MAP7, LUZP1, ASAP1, DDOST, BCL10, ZNF254, MYCBP, PPP2R5C,
SDHAF2, EGLN1, ABCD2, PDSS2, HNRNPR, RNF145, ITGA2, PYGB, MTMR3, PTPN1, CAB39, C6orf136, ZCCHC17, JAZF1, CSGALNACT1, NIBAN1, TTC7B, USP36, PROSER1, ADSS2, MBOAT7, GDE1, TIMM22, RABGAP1, MTRR,
SAMD4A, UBIAD1, FDX1, NDUFA10, AGPAT5, PCGF1, NCLN, WDR33, SLC16A1, TYK2, RIC8B, PPP3CA, TRIM71, JMY, PCBP2, PDCD2, SMAD6, ST8SIA4, PHC2, DCAF10, AJUBA, EIF3F, CENPN, FAM3C, TSPAN9,
QSER1, KDM5A, ZDHHC17, SRP9, FOSL2, ARL6IP6, SRSF11, SLC4A2, RSF1, CYYR1, HMBOX1, ESYT1, MEST, RDH10, MUC3A, SEC23IP, CENPL, AHNAK2, BNIP3, RPRD2, RANBP2, KCNH5, SACS, USP19, METTL6,
NPHP3, SNX33, ITGAV, IPO8, MVK, GLI2, ALDH1A3, EHBP1, BPTF, PCYOX1, ZDHHC13, BNC2, TCF12, DYNLRB1, MAP1LC3B, SCN2A, ATP6V1F, NOC2L, HPS5, PLA2G4A, SCCPDH, TOMM40, PATL1, PDPK1, ZNF516,
ATL2, ISOC1, HTATSF1, SAMD10, MEGF8, GOLGA8A, CCPG1, DPH5, METRNL, ATG2A, PLEKHB1, GATAD2A, SPAG5, METTL5, SRP72, RACK1, CD164, GPR137B, PGRMC1, HIPK2, KMT5B, NEDD9, CLIC5, G2E3, DSC2,
LPP, PPRC1, MED1, TMEM106B, CTSF, YWHAH, MAML1, TIPIN, RPL13, SPRY4, PTPN3, MCU, KIF5C, RYBP, MSI1, KLHL8, PRR3, ALG2, TMEM185B, RRAGA, ZZEF1, DHX36, CDC5L, SUV39H2, CDK17,
EIF4E3, MKRN1, HPS3, RALGPS2, PRELID1, TMEM87A, MEX3A, MRPL9, FEZ2, KIAA2013, KIF21A, ZNF337, DERL1, SLC35B4, NFATC2IP, SLK, DGKH, ZNF224, EXOC5, ERBB3, SYNE1, ZDHHC21, CLIP1, MAN1A2, TUT7,
CEP68, MARK1, DIDO1, MFF, PNN, TIMP2, SEC24B, STK17A, NLGN4Y, CNOT12, BZW1, LRCH3, SP2, TBX15, ABL1, NCOA6, TMEM69, TULP3, NUS1, PIP5K1A, SLC25A15, PLSCR4, WWTR1, TIAM2, ABRAXAS2,
MAST2, PTPRU, TM4SF1, PSMB6, RBM39, BMI1, LYRM1, FAABTP, CALCOCO2, TMEM237, OGDH, YIPF5, CYP24A1, UBR3, SLC25A36, EIF2S1, SEC24D, LRRC8B, TNS2, PDE4D, PTPA, SPSB1, ATXN7L3, ATR, SORL1,
COX7C, PPP4R3A, PEAK1, RBMXL1, PSMB2, SNX18, CRTAP, POFUT3, CRCP, IPO5, NRAS, LIPT1, CPSF7, PPP6R3, RHOBTB1, EZH2, ITPR1, NHLH1, SSR2, TASOR2, LGR4, ZNF566, RAI1, MVB12B, ACER3,
CCDC47, CDCA2, ZBTB6, VKORC1L1, VWA1, TAF3, INO80D, PIM1, SLC25A5, NPTXR, IQGAP3, APBB2, PRKCZ, PRTG, KIAA0319L, KLF4, H2BC8, ZNF236, SEC14L1, RPS20, MGA, GNAS, PTDSS2, RXRA, DESI2,
IKBKB, TMEM41B, NACC1, FRK, DDX19B, NAA30, ATF6, ARFIP1, PPARGC1B, RBSN, RSBN1, NCOR1, SIRT1, KPNB1, SLC12A5, OSBPL3, REPIN1, SPART, BICD1, ZMYM1, ANKRD40, SLC12A4, COX20, EPAS1, SIPA1L1,
XRCC6, PRKCI, ELOVL1, RGS17, OSMR, PAN3, EIF3M, EIF4G1, STK38, EGR1, DENND4A, ENPP2, ANTXR2, USP25, TLNRD1, MMP14, TMEM35B, ITGA6, EIF5A, HIPK3, SULF2, TMED4, SF3A2, MYCN, FAM135A,
SCYL1, COX7B, UBE2E1, ADGRL1, RPL19, ADORA2A, DEDD, TNPO3, NLN, H2BC17, ZBTB41, MED13, ETFA, RNFT2, ANXA9, PIGX, ARID4A, MINDY2, ZNF692, EIF5, CDC50B, CD2BP2, RBPJ, MRTFB, AKIRIN1,
EDEM1, SAT1, MTDH, HIP1, TBC1D25, ICAM5, LY75, CHAF1A, UBAP2L, MAK16, IFRD2, ZMIZ1, ABHD2, ARK2N, MAP3K1, N4BP2, EXT1, TRIM39, CCT7, DHX33, SAMD8, HIPK1, FARP2, RBM5, COX7A2,
ARL4A, CXCL8, RGMB, VAV2, GIGYF1, SCAMP2, COMMD8, HSPA2, TOB1, LYPD6, CHMP3, ATP8A1, LSM14B, RPN1, SCARB2, KIAA1586, SLC71A1, SLC36A4, XRCC5, ATG4C, RPS6KA5, LSM14A, NSD3, PRUNE1, TMEM167B,
TMEM14A, VPS13D, CHD9, FARP1, RNMT, PUS7L, TAF6, KIFC1, RNASEH2B, CEP250, SEMA4A, MAP3K21, GPRC5A, BTF3, NUP214, ZNF281, WIZ, TASOR, SLC45A4, PCBP1, SOX11, TMED2, SKI, SMIM26, ZMPSTE24,
PIGG, TRERF1, NUP160, KHSRP, STAM, C5orf15, CIAO1, KLHL3, GPR158, DHX16, KGD4, PRKCA, RHOBTB3, C21orf91, HS2ST1, CCND3, ZNF460, EAF1, SLC39A6, CEP43, TAF4, TRRAP, HSPA1B, RAB3B, TOMM70,
MEF2A, CCDC25, CMTR2, CEBPG, MBNL2, ATP2A2, SMOC1, ZC3H13, TCN2, MEMO1, YAP1, LINS1, TTC14, GZF1, CSTB, LARP1, IGBP1, SOCS6, GSK3A, SLC25A10, MPLKIP, FUS, EHF, SRSF7, PLOD1,
POLR1B, RCSD1, PDGFB, SH3BGRL, TLK2, MAN2A2, ITGB8, POLR1A, PAWR, MPRIP, LRP6, SLU7, HTR2C, HEY2, ITSN1, QNG1, ZNF410, LAMTOR5, YWHAQ, PTPN4, TPRG1L, DCAF6, GCNT4, CPSF1, TMED10,
CYP2R1, PDE12, DUSP5, SIAH1, TIAL1, PPM1D, NR1D2, STIM2, ALDH9A1, CNIH1, TET3, MTRFR, RFX3, BRD4, UBP1, NUP155, SAR1A, DMD, BCAP29, TDRD9, SLC7A6, REEP1, FBXO45, ZNF507, HACE1,
LMBRD1, ATG2B, GUCY1A2, SRI, ESPL1, ELK1, CREBRF, CIP2A, NKTR, TWSG1, TRIM56, GNB2, UCK2, CHST15, MIER3, AKAP8L, LCOR, ZBTB34, BRD1, SLC25A24, WDR75, LMTK2, ZNF654, MAPK13, ZNF316,
KPNA1, ITSN2, MAP3K7, ANKRA2, PTK2, PRKAB2, FGFR3, NUSAP1, CRKL, ESR1, BAZ1A, UBQLN2, PVR, ZNF611, MAGOH, ZFYVE9, ABCA5, DUSP4, SSR3, RAB30, CRIP2, CYB5B, RO60, GPR176, GRM5,
DNMT3A, HSPH1, ZNF780B, VPS45, NAP1L4, GRB2, MARCHF6, ATAD1, NF1, ARF1, EGR3, MEGF9, NSL1, SEC11A, CD59, NFX1, EFNA3, TIPARP, CSNK2A2, DNMT1, TMBIM6, CHD4, DNAJC24, PTDSS1, HNRNPF,
KBTBD6, SLC16A6, PMAIP1, PHF11, NT5C2, TOR1AIP2, ZYG11B, TES, PRPF8, HDIP1, PSEN1, UFD1, SEC22A, ARPC3, HNRNPUL1, COPA, SLC6A17, EXD2, TSLIG2, BSDC1, FASTKD5, APEX2, MOSPD2, CCNO, HSF2,
CLUH, NLGN2, DHDDS, ADK, FUT9, SRSF2, ERP44, ARL8A, TBCD, ATP6V0E1, CHD1, HNRNPK, STRAP, SLC12A2, GPATCH3, SIRT7, MPZL2, RSPRY1, DDX17, ASF1A, ITGA7, SSX2IP, CYTH1, SEPTIN11, CAMKK2,
NELFB, ZC3H14, GPD1L, KPNA3, TNFAIP2, WDR6, ADCY3, CENPB, ERBB2, KLHL20, PTBP1, THBS1, BCL2L2, ST7L, SGO2, CHMP1B, PANX2, BCLAF3, FKBP4, PODXL, WDFY1, MBTPS2, NFE2L2, PDCD10, XPO7,
PURB, CAPN5, S100A4, LATS1, BTBD7, GON4L, MAPKAPK5, SEPHS1, BRAF, UBE4B, GAPVD1, FZD6, CCDC82, LDLRAP1, ANKIB1, SIK2, KDM5B, WAPL, GRID2IP, PALS1, SPIN1, RBM38, RPAP2, RALBP1, TMEM131L,
SLC35B2, CHRM3, ZNF134, SLC16A9, JARID2, SEC62, SOCS7, SRCAP, PCDHGA4, PSPH, SLC46A3, GANAB, ZNF518B, SHROOM2, RNF11, LDLRAD3, CANX, PIP4P1, KIF1B, CFAP97, COQ10B, SMARCC1, PPP1R9B, IFT38, NPAT,
DICER1, VPS39, STK17B, ZFR, EEF2K, SLF1, UBXN8, EIF2S3, TIA1, TESMIN, SLC9A7, L3MBTL3, PPM1G, KLF2, MRPS35, CDC42SE2, MRPL4, PLAG1, ZMYM6, RMP64, AMMECR1L, SOD1, SNU13, TYMS, MAP3K8,
KIF2C, ADD1, MRI1, SLC36A1, FRAT2, KIF5A, ZNF710, CYRIB, HACL2, PSMG2, ZNF326, LSM4, BUB1B, POMP, TNFAIP3, GRINA, CRY2, NIN, TASP1, PRPF38B, AFG2A, CNN3, SMARCD1, MYH9, KHNYN,
KIF3C, FBXO46, FRS2, FBN2, USP47, PEG10, RPS6KA3, KLHL9, EDRF1, AFF4, GCN1, RAD51D, SMARCAD1, MEAF6, DHX9, UTP20, THNSL1, MANSC1, RSU1, NCAPD2, LRRC8D, LIN7C, CUL4A, RAB3GAP1, TXN,
DVL3, FNBP4, ASXL2, LTV1, KARS1, CEP57, CDH8, C19orf12, KCNMA1, PPP4R2, DNAJC16, HLA-B, LACTB, STK4, AKAP9, ARF4, UBQLN1, MIGA1, ZBTB21, FLNA, POMK, THOC2, CHST11, RNF125, CDK8,
CUL4B, DARS1, CRACD, DEF8, NPM1, PPIF, SFN, SLC41A2, RUNDC1, TBC1D14, BBS7, PPP1CC, CYP4F3, TOMM22, RNF167, IRF2BP2, TM9SF4, ZBTB40, RNF24, DEXI, YIF1B, SAMTOR, MTMR1, NR2C2, RAB1B,
MED28, RABGAP1L, JUNB, LRP1, LMF2, TMEM131, PCNX1, ABI1, SIN3A, CHSY3, TACC1, STRIP2, ALYREF, ZSCAN25, FOXK1, TMEM115, COPS4, VPS13B, ECD, ENTPD7, RAPH1, SECISBP2, THAP1, RTP4, MARCHF2,
ARAP2, MLLT3, SLC5A3, HGF, CERCAM, MRPS5, ATXN1, ZBED4, PINX1, CHMP2B, CYP51A1, SOCS1, EIF4G2, CSRNP2, ZFP36L2, ZNF200, RAPGEF2, CRTC3, GREB1L, ITPRIP, ABL2, TTF1, VPS13C, ATP13A1, RFX7,
MSL1, EPHB4, TMEM170A, SBNO2, EEF1AKMT4, NUP35, MBNL1, PDXK, GLCE, FBLIM1, MGAT2, ZFP92, GNAI2, ADGRL2, PEX5, DR1, RORC, IFI44L, TGFBR3, SOAT1, RPS6KB1, PLEKHA1, UTRN, ZFYVE21, VASP,
NECAP1, PHF14, STK3, CALCOCO1, ADGRB2, PPP1R15A, ATP2C1, PSMB4, DCTN6, FBXW2, MKRN2, PTPRJ, SLC35A2, SHMT2, PI4K2A, TMEM144, TSC22D1, ARID1A, CERS6, DCAF8, TRIM8, MAP7D2, RALGAPB, NR3C1, B4GALT2,
PFN2, SGK1, KLF9, R3HDM4, NRROS, HMCES, HACD3, INTS14, ZC3H7B, CTDSP2, CNP, DNAJB9, HDHD2, PPP2R3A, ANKRD50, ZNF107, SFPQ, NAPB, SNX3, MTSS2, TAB2, KLHDC10, PRNP, TP53BP1, STXBP5,
BAX, TRIM24, RAB21, KLF11, CCDC6, TAF1, CAV1, STAG1, TNRC6B, ELOVL6, KAT5, SELENOI, PIK3CA, ARHGAP5, PI4KB, DENND10, CEPT1, INTS2, ZBTB1, RHOB, FRYL, HNRNPL, LMBRD2, SV2A, BOD1L1,
INTS3, GPR63, TMEM192, ACAD8, MARCHF5, LTBR, DTD2, CS, KLHL2, CHD5, ACTR10, ZBTB43, TXNL1, PTBP3, RWDD1, TVP23B, SEC23A, CELSR3, TRUB2, PLD2, TLN1, LRPPRC, RNF114, WTAP, FZD8,
CPD, ARLN, MRM3, NAPEPLD, PRKAR2A, RAF1, TATDN2, TNS3, BAHD1, CLN6, AARS1, SPOPL, ORMDL3, MED14, FBXO48, VSTM2L, CDK14, FRMD6, PPTC7, NRBF2, GFUS, DPY19L4, TNFRSF21, LMBR1, PBX1,
TSPAN5, LZIC, PRR14L, PMEPA1, RPL12, SMARCA2, MKX, NUP62, ACTR3, CAPZA1, SND1, CBX2, ME2, VPS26A, INTS6, TLCD1, AFG2B, CD274, RLF, KIAA1549, ATRX, ILRUN, RMND5A, PRDM10, EML4,
RANGAP1, UBXN7, GOLGA7, CMTM8, TGM2, RAB11FIP3, FEM1A, SH3BGRL2, HS6ST2, DCTN4, VPS37C, EPG5, BRIX1, AHI1, MARK2, DIAPH1, SHC1, DGCR8, BICRAL, ABCC1, FAM168A, RB1CC1, SYT16, RBM25, MDH2,
LOC128125822, CYCS, EIF4H, EDA2R, BCLAF1, CTTNBP2, SIRPA, ACVR2A, CNNM4, TMUB2, KRR1, ZFHX3, BLTP3A, PERP, GPS1, TARS1, ZDHHC12, OGFRL1, ALG8, HMGA1, PRUNE2, ZFAND4, NDC1, MYO1E, SPIRE1,
ATL3, HS3ST1, SLC25A37, RPA2, CSF1, TBC1D15, RPP40, TMEM65, ENPP5, NOTCH2, IGF1R, PRMT2IP, BTRC, MAPK14, DMRTA2, DNM1L, GNPNAT1, FN1, MFSD8, PM20D2, KIAA1671, MTCL2, KITLG, CDC27, DPH1,
HMGB1, ZBTB4, EFR3A, ZNFX1, SLTM, BCAR3, AMBRA1, DNAJC13, MBTPS1, YTHDF1, DIP2C, DNAJB14, MFN2, ADISSP, ZNF207, FAM50B, SPPL3, MEX3D, HSPA13, PLK4, P4HB, TMED9, RAB2B, RNF41, COPS3,
GREB1, KIF1C, COL19A1, SH2B1, COPS2, UBE2B, UBA52, PTPN5, APH1A, SLC29A1, MEF2D, OSBPL5, PAPOLA, TFRC, DDAH1, NMT2, CSNK1E, HSPA9, ID1, JPH1, ANKRD11, ZBED8, SLC24A2, LCLAT1, KLHL24,
ANXA11, RGL1, NPTX1, MED12L, PTP4A2, AP1M1, PIP4K2A, UHRF2, BRD3, PANK1, FAM91A1, TPT1, CEP55, COA7, TTC4, DCTN5, UBE3B, OXA1L, CCNT1, ZNF71, DUSP6, SMAD1, IFFO2, RIC1, PSMB7,
FAM241A, UBR1, TGOLN2, BEND3, RNF180, ATP10D, VTA1, UBTF, DENND11, EIF2S2, PTCH1, COPB2, USP9Y, MAN2B1, DPYSL2, GDA, CRABP2, FMR1, RNF213, NET1, MAPRE2, STAT5A, PRICKLE2, HIVEP3, CAPNS1,
NCOA2, MCM2, TJP1, ZNF670, VAMP4, KIAA0232, RASD1, KLF6, BRF2, SAR1B, UBA3, NOVA1, PSME4, NAA15, ARFGEF1, SLC44A5, STC2, DNAJC10, PDE8A, PIK3C2B, CLASP2, PTGS2, PPP6C, GRPEL1, FNIP2,
B3GALNT2, RPL14, GABPB1, PEX13, EGLN2, RAB3GAP2, GCA, SYNCRIP, VDAC1, CDKN2AIP, CTSS, SCAI, LOC112694756, SLC25A3, PIGU, DDX56, LMAN2L, BLM, HIVEP1, FAF2, SPATA13, PSD3, CAP1, USP10, MZT1,
GOPC, JAGN1, DDX6, DDB2, DCAF1, TLR10, FANCD2, ABCC2, PLEKHO2, OSBPL8, ARL2BP, CLSTN1, UBE2W, NEO1, ACTR6, TRAPPC14, UCHL5, BRK1, PPP2R1B, LRIG1, NFATC2, PTPRF, USP42, PARG, AQR,
SYNE2, USF3, GOLPH3L, LRRN1, TWF1, OTULIN, KEAP1, PALB2, ZNF322, TMEM39A, SVIL, GYG1, LDB2, NGLY1, WWP1, RAD21, STBD1, TLCD4, FBXO21, MANBA, NHLRC3, ZFX, DLGAP5, WIPF1, PAICS,
TAF9B, SOBP, NBAS, DDX47, TCF19, FAM8A1, RPL37, SCAMP1, ESRP1, UBE3A, SEC22C, TAB1, TENT4B, SEPSECS, ZNF791, TPD52L2, URB1, FBXO11, TANK, ZHX2, POLR2B, KCTD20, ERBIN, DOCK10, MAP3K3,
MPZL1, RASGRF2, SLC25A44, STAT3, PRICKLE1, NSD1, SCN1B, ENSG00000258881, YPEL3, MARCHF7, CRYBG3, SOS2, SLC37A3, NEK6, CX3CL1, TOR1AIP1, TFG, YWHAZ, POPDC1, FLNB, CMYA5, RAD17, PAM, ZNF202, MATN3,
MTHFD1L, CHD7, WDR3, PER3, EPC1, RNF123, DCLRE1B, PPFIBP1, DEK, BTG2, IPO9, PAPSS2, RCHY1, PHRF1, SIN3B, GTF2A1, XRN1, FYTTD1, INTS9, PLAGL2, SNIP1, ZXDA, HSPG2, ZNF449, DIP2B,
ZKSCAN8, GNL1, PRRC2A, PCDHAC1, OBI1, DNAJA4, CCAR2, SPIN4, BAHCC1, PLBD2, HELZ, PAFAH2, PRR12, ARMH3, MYO1C, SFRP2, HIRA, C18orf32, GNAI3, ZNF267, WNK1, HS3ST3B1, RAMAC, YARS1, SPTAN1,
CAMTA2, ZNF532, NSUN5, ZDHHC7, TMEM147, ADGRA3, USP8, PHLDA1, HSDL1, TBC1D17, CA12, KIF5B, ZBTB33, EPHA1, BPNT2, SASH1, NAP1L1, EID2B, IGF2R, MYNN, IRX3, JPT2, ATF2, TUBE1, ERCC4,
SYPL1, NREP, MAPK1IP1L, MCFD2, ZDHHC9, FGD4, WDR1, EZH1, KBTBD8, ITGA4, CAND1, MEX3C, KMO, DENND5A, TFPI2, NR2F2, CRTC2, STEAP3, ALS2, RPN2, ROCK2, NUP98, FDFT1, PDHX, GET3,
ISG20L2, LPAR1, INSR, ALKBH5, SMNDC1, STX16, DUSP8, MIDEAS, NFIA, BCORL1, RNF44, AP1AR, ENSG00000241489, FBXW11, VPS72, GPR157, AGFG2, CKAP2L, TNKS, MED16, ZNF280C, KCNN3, GRHPR, EEA1, DCK,
MFN1, C7orf25, POU2F1, RNF31, ELP1, ZNF638, DIPK1A, SMPD4, SLC35E2B, GNA12, G6PD, PPIB, PUM2, FBXO31, SLC25A43, CDC42, DROSHA, PA2G4, SELENOK, PRDM4, STARD3NL, PDE5A, MCC, CDH2, POGLUT3,
HSP90AB1, TRIP10, SRGAP2, EI24, CFH, CLIC4, DISC1, SLC38A1, DDI2, SOCS3, DDX51, FAF1, RUSC1, EPHA4, LPCAT4, SLC50A1, TRIM41, PIKFYVE, MINPP1, GLG1, APEX1, OTUD1, PALM2AKAP2, CDK2, INHBB,
KMT2A, TRUB1, ANKRD17, JADE1, TRIM36, GLIS2, PARD6G, ASB1, ST6GALNAC6, EPC2, SLC17A7, ZFP91, GOLIM4, DLG5, NAA16, CDIP1, SMU1, PHF19, HCFC1, BAG2, GPR180, INTU, GCNT2, SRP68, SART3,
FAM217B, SMAD2, PITPNA, PCDH7, UQCRB, TMEM117, ARAF, CNDP2, MAPK8, GLRX2, RAB5B, MMS22L, CDK4, PLAA, TP53, FGF2, COL4A2, PRKAG2, MYCBP2, MYT1L, DCUN1D4, WDFY3, MTIF3, JMJD6, FAM199X,
MAP2K3, EPM2AIP1, CTTNBP2NL, DNAJC5, DHX40, NFYA, TMEM145, IBTK, GSK3B, UNC13B, APOBEC3D, CSNK1G1, ASH1L, MICU3, N4BP2L1, PTK2B, GBA2, EP300, SLC16A14, TENT4A, FKBP10, NACC2, SLC35A4, NPC1, DNHD1,
BTG1, KRIT1, PTPN13, MYO10, SON, TEAD3, NBEAL2, TFAP4, GOT2, UPF2, TMX3, FBXO32, PTGFRN, RASSF5, PSMF1, METAP2, SLBP, KBTBD4, RBFOX2, MPHOSPH8, RCOR3, CIT, MED17, ACTN1, FDPS,
ZSWIM4, ALDH7A1, PAXBP1, QKI, UNC119, OXSR1, RBM12, PLEKHM2, LPGAT1, LMBR1L, DDX39B, ADCY9, METTL3, UBR5, SETD5, FBXO30, KBTBD3, PSME3, HMOX2, ATOSB, RCOR1, ZNF484, DLST, ZBED6, ARMC1
